Compound: PD228378
Species: Homo sapiens
Database: Probes & Drugs

Targets (4):
- MAPT (microtubule associated protein tau): biochemical pActivity 5.1
- POLB (DNA polymerase beta): biochemical pActivity 4.65
- FTL (ferritin light chain): biochemical pActivity 4.8
- TDP1 (tyrosyl-DNA phosphodiesterase 1): biochemical pActivity 4.3
